Transcription factor: ZNF473 (zinc finger protein 473)
Species: Homo sapiens
Database: ChEA3 tissue library, brain
Content: genes co-expressed with the factor in samples of this tissue

Co-expressed genes (300):
CTD-2525I3.8, OR4D6, MRPS16P1, RP11-342M3.2, C14orf180, COX5BP3, AC005779.2, RP11-12A20.8, ZBED10P, BANF1P4, SPATA46, TOPORS, AP000641.1, EVI2B, ZNF134, RP11-702F3.2, AL022578.1, RPL5P19, RPS2P41, EIF4E2, MRPL53P1, COX17P1, ARG1, MUSK, KRTAP3-1,
TNFAIP6, CTA-215D11.4, AC092933.3, YBX1P8, CTD-2207L17.1, UBE2V1P5, RPS26P30, RP3-405J10.5, TCP11L2, RP11-248C1.4, CCDC71, RP11-288G3.4, MT1XP1, KRT18P31, VN1R76P, MAP2K4P1, RP11-626I20.1, TRAF5, AADACL2, CYYR1, RP11-16E18.1, NGLY1, RPL19P14, ZNF577, ATXN7L1,
AKAP3, RP11-798K23.5, COLEC10, CYP24A1, RP3-323B6.1, MAB21L4, DPH3, RP3-405J10.2, EXD2, UBE2V1P1, MYO1H, NUDT13, PDXDC1, IDH1, NEK3, WNT8B, BRWD3, RP11-384K6.6, ETF1P1, H3-3B, TIMCCP1, TRAPPC13, M1AP, GNRHR, ABHD10,
RP11-720N19.1, LMO7DN, ZNF300, BMS1P2, SGPL1, RP1-272E8.2, RP11-79D8.2, USP32, ANKRD22, GPR19, ZNF726, SYNJ2BP, RP11-637O19.3, MCM3, MAP3K19, GOSR2, FRG2IP, OR5H3P, NUCLEOLINP1, RPL7L1P10, AC068044.1, MTMR11, HMGB3P23, EXT2, VDAC3,
LAMC3, AKR1C5P, PCK1, LRR1, ZBTB43, CASP2, ZNF12, OPN1SW, NONO, ARFGAP3, NME1-NME2, ITPRIP, WASHC2C, RBM5, THAP1, OR8B5P, ZNF500, RP11-478C6.5, TMEM236, PHACTR2, PRIM1, NBEAP1, NAV3, MRPS18AP1, SETX,
RRM1, MACROH2A1, HSP90AB1, CAND1, KLF10, FRG2LP, BNIP3P29, CDC25C, SUMO2P6, RP3-323K23.3, FAM185A, PSMD11, ILF2, RP11-316M21.9, AC007906.1, E2F2, RP11-255H23.2, OTP, RP5-979D14.1, ACVR2A, CSNK2A1, WT1, AC097721.1, XRCC5, OR6M1,
CBL, CTD-2370N5.3, CSRP2, RP11-1081M5.3, FAM197Y2, LRRC25, CHIT1, CDC7, RP11-367H5.8, MIDEAS, ANKRD30BP2, ZNF850, CUL4A, AASDH, PZP2P, ADNP, HNRNPH2, KLF7, RP11-1134I14.2, ICE2, RP11-793H13.10, FAM197Y6, GTF2IP20, HNRNPA3P11, ZFP90,
TARDBP, MICU1, LDHB, NAIP, SLC16A1, PARP8, C1QTNF3, FAM197Y8, BBS12, KIF23, SIM1, RNF222, RP11-674I16.1, AC073657.1, CNPY4, NR1H3, RAMACL, XCR1, SRPRB, LCOR, CLCN3P1, AL023875.1, MTND5P2, MELK, ERVFRD-1,
ENSAP1, COPS5, ESD, RP11-46A10.6, PAICS, RP11-526A4.1, TUBB, DCP2, CEACAMP10, SMIM7, RP11-60C6.3, STON2, RP1-76C18.1, KRABD4, VEPH1, C12orf60, ESCO2, ATF7IP, SEC31A, TSPY15P, THUMPD1, HIVEP1, SPATA31C1, RP11-1167A19.6, RARS1,
ZNF69, XRRA1, AC010412.1, AC022405.1, SUPT16H, GRAMD4P2, RPA1, AL136097.1, PGAM1P5, RP11-161H23.8, RDH16, DDIAS, ACSM6, SRSF7, CTPS2, IGFL4, CYCSP10, RPL23AP68, PINLYP, MLH1, COPS3, AGO4, TMIGD2, NUSAP1, RGS2,
GINS4, SNX29P2, PPP1CB, CRACR2A, RACGAP1, C5orf22, FAM114A2, RP11-326A13.3, WDR11, WHAMM, ZNF124, SLC5A5, RP11-453N18.1, MLLT10P1, CTC-461H2.3, ZHX1, CCNT1, RP3-336K20__B.2, ZNF782, USP22, BRCA2, MAPK1IP1L, RCN1P1, CNOT9, CTC-359D24.3,
TXLNA, VN1R46P, NRG4, CTD-2377D24.2, SESTD1, SLC16A2, NDUFA9P1, GPR83, LBR, GOLGA2P5, ITIH1, RAI14, FAM76B, CHIA, BUB1B, RP5-961K14.1, SLC5A1, LIG4, PPM1D, ZNF254, EID3, AC244489.1, MYOM3, COLEC11, EFHC1
